# CBX2 (chromobox 2) (part 2 of 3)

Organism: Homo sapiens
Source: GTRD 20.06
Method: at least one ChIP-seq meta-cluster of the factor in the promoter, -1000 to +100 bp from the transcription start site

Bound genes, continued:
ENSG00000249743 ENSG00000249786 ENSG00000249852 ENSG00000249898 ENSG00000249967 ENSG00000249981 ENSG00000250071 ENSG00000250159 ENSG00000250202 ENSG00000250222 ENSG00000250238 ENSG00000250344 ENSG00000250362 ENSG00000250377 ENSG00000250432 ENSG00000250519 ENSG00000250600 ENSG00000250645 ENSG00000250654 ENSG00000250666 ENSG00000250705 ENSG00000250762 ENSG00000250853 ENSG00000250929 ENSG00000250938
ENSG00000251187 ENSG00000251209 ENSG00000251279 ENSG00000251445 ENSG00000251450 ENSG00000251484 ENSG00000251587 ENSG00000251604 ENSG00000251680 ENSG00000251730 ENSG00000252438 ENSG00000253125 ENSG00000253244 ENSG00000253383 ENSG00000253520 ENSG00000253552 ENSG00000253567 ENSG00000253603 ENSG00000253623 ENSG00000253669 ENSG00000253695 ENSG00000253823 ENSG00000253954 ENSG00000254067 ENSG00000254103
ENSG00000254114 ENSG00000254265 ENSG00000254270 ENSG00000254275 ENSG00000254348 ENSG00000254442 ENSG00000254447 ENSG00000254483 ENSG00000254489 ENSG00000254553 ENSG00000254699 ENSG00000254732 ENSG00000254762 ENSG00000254779 ENSG00000254860 ENSG00000254979 ENSG00000255169 ENSG00000255198 ENSG00000255207 ENSG00000255226 ENSG00000255234 ENSG00000255254 ENSG00000255432 ENSG00000255439 ENSG00000255508
ENSG00000255513 ENSG00000255568 ENSG00000255581 ENSG00000255663 ENSG00000255838 ENSG00000255864 ENSG00000255921 ENSG00000256028 ENSG00000256073 ENSG00000256100 ENSG00000256164 ENSG00000256196 ENSG00000256237 ENSG00000256377 ENSG00000256646 ENSG00000256825 ENSG00000256879 ENSG00000256937 ENSG00000256966 ENSG00000256969 ENSG00000256984 ENSG00000257052 ENSG00000257065 ENSG00000257126 ENSG00000257135
ENSG00000257155 ENSG00000257433 ENSG00000257582 ENSG00000257635 ENSG00000258186 ENSG00000258197 ENSG00000258256 ENSG00000258285 ENSG00000258311 ENSG00000258325 ENSG00000258425 ENSG00000258592 ENSG00000258704 ENSG00000258741 ENSG00000258863 ENSG00000259021 ENSG00000259088 ENSG00000259251 ENSG00000259280 ENSG00000259285 ENSG00000259286 ENSG00000259347 ENSG00000259370 ENSG00000259374 ENSG00000259413
ENSG00000259441 ENSG00000259467 ENSG00000259580 ENSG00000259595 ENSG00000259753 ENSG00000259755 ENSG00000259845 ENSG00000259867 ENSG00000259943 ENSG00000259984 ENSG00000260000 ENSG00000260007 ENSG00000260057 ENSG00000260093 ENSG00000260101 ENSG00000260233 ENSG00000260249 ENSG00000260469 ENSG00000260483 ENSG00000260549 ENSG00000260565 ENSG00000260584 ENSG00000260602 ENSG00000260608 ENSG00000260641
ENSG00000260657 ENSG00000260688 ENSG00000260742 ENSG00000260774 ENSG00000260860 ENSG00000260976 ENSG00000260991 ENSG00000261029 ENSG00000261039 ENSG00000261067 ENSG00000261071 ENSG00000261151 ENSG00000261226 ENSG00000261259 ENSG00000261265 ENSG00000261420 ENSG00000261423 ENSG00000261424 ENSG00000261471 ENSG00000261575 ENSG00000261727 ENSG00000261761 ENSG00000262000 ENSG00000262001 ENSG00000262488
ENSG00000262519 ENSG00000262583 ENSG00000262898 ENSG00000262962 ENSG00000263017 ENSG00000263020 ENSG00000263293 ENSG00000263809 ENSG00000263829 ENSG00000263884 ENSG00000263917 ENSG00000263934 ENSG00000264058 ENSG00000264070 ENSG00000264404 ENSG00000264527 ENSG00000264538 ENSG00000264589 ENSG00000264874 ENSG00000265099 ENSG00000265179 ENSG00000265257 ENSG00000265630 ENSG00000265758 ENSG00000265888
ENSG00000265897 ENSG00000266149 ENSG00000266441 ENSG00000266561 ENSG00000266707 ENSG00000266844 ENSG00000266904 ENSG00000266969 ENSG00000266989 ENSG00000267001 ENSG00000267036 ENSG00000267059 ENSG00000267120 ENSG00000267146 ENSG00000267166 ENSG00000267228 ENSG00000267292 ENSG00000267321 ENSG00000267432 ENSG00000267472 ENSG00000267475 ENSG00000267533 ENSG00000267634 ENSG00000267691 ENSG00000267751
ENSG00000267778 ENSG00000267858 ENSG00000268173 ENSG00000268336 ENSG00000268804 ENSG00000269026 ENSG00000269038 ENSG00000269145 ENSG00000269303 ENSG00000269388 ENSG00000269476 ENSG00000269533 ENSG00000269749 ENSG00000269800 ENSG00000269921 ENSG00000269961 ENSG00000270177 ENSG00000270299 ENSG00000270316 ENSG00000270330 ENSG00000270393 ENSG00000270412 ENSG00000270604 ENSG00000270623 ENSG00000270705
ENSG00000270711 ENSG00000270761 ENSG00000270849 ENSG00000270876 ENSG00000271040 ENSG00000271086 ENSG00000271099 ENSG00000271128 ENSG00000271222 ENSG00000271275 ENSG00000271340 ENSG00000271361 ENSG00000271362 ENSG00000271377 ENSG00000271404 ENSG00000271443 ENSG00000271538 ENSG00000271664 ENSG00000271707 ENSG00000271727 ENSG00000271741 ENSG00000271784 ENSG00000271855 ENSG00000271874 ENSG00000271938
ENSG00000271949 ENSG00000271985 ENSG00000271991 ENSG00000272081 ENSG00000272086 ENSG00000272162 ENSG00000272172 ENSG00000272192 ENSG00000272195 ENSG00000272205 ENSG00000272250 ENSG00000272282 ENSG00000272298 ENSG00000272442 ENSG00000272446 ENSG00000272556 ENSG00000272562 ENSG00000272619 ENSG00000272645 ENSG00000272677 ENSG00000272721 ENSG00000272772 ENSG00000272801 ENSG00000272888 ENSG00000272894
ENSG00000272931 ENSG00000272969 ENSG00000272980 ENSG00000273084 ENSG00000273129 ENSG00000273154 ENSG00000273184 ENSG00000273257 ENSG00000273269 ENSG00000273297 ENSG00000273299 ENSG00000273331 ENSG00000273340 ENSG00000273432 ENSG00000273433 ENSG00000273537 ENSG00000273628 ENSG00000273654 ENSG00000274396 ENSG00000274430 ENSG00000274500 ENSG00000274760 ENSG00000274817 ENSG00000274855 ENSG00000274864
ENSG00000274915 ENSG00000274922 ENSG00000274934 ENSG00000275011 ENSG00000275038 ENSG00000275198 ENSG00000275372 ENSG00000275515 ENSG00000275613 ENSG00000275634 ENSG00000275646 ENSG00000275725 ENSG00000276058 ENSG00000276067 ENSG00000276089 ENSG00000276538 ENSG00000276784 ENSG00000276859 ENSG00000277119 ENSG00000277129 ENSG00000277397 ENSG00000277427 ENSG00000277444 ENSG00000277486 ENSG00000277524
ENSG00000277553 ENSG00000277602 ENSG00000277694 ENSG00000277708 ENSG00000277830 ENSG00000277994 ENSG00000278020 ENSG00000278572 ENSG00000278647 ENSG00000278982 ENSG00000278993 ENSG00000278998 ENSG00000279036 ENSG00000279137 ENSG00000279222 ENSG00000279233 ENSG00000279259 ENSG00000279296 ENSG00000279306 ENSG00000279368 ENSG00000279431 ENSG00000279579 ENSG00000279631 ENSG00000279673 ENSG00000279692
ENSG00000279694 ENSG00000279742 ENSG00000279809 ENSG00000279879 ENSG00000279884 ENSG00000279901 ENSG00000279905 ENSG00000279908 ENSG00000279951 ENSG00000280032 ENSG00000280046 ENSG00000280109 ENSG00000280138 ENSG00000280149 ENSG00000280233 ENSG00000280257 ENSG00000280262 ENSG00000280265 ENSG00000280266 ENSG00000280277 ENSG00000280282 ENSG00000280331 ENSG00000280371 ENSG00000280414 ENSG00000280429
ENSG00000280440 ENSG00000280453 ENSG00000280671 ENSG00000280850 ENSG00000280916 ENSG00000280987 ENSG00000280991 ENSG00000281100 ENSG00000281501 ENSG00000281571 ENSG00000281880 ENSG00000282278 ENSG00000282682 ENSG00000282728 ENSG00000282864 ENSG00000282870 ENSG00000283023 ENSG00000283101 ENSG00000283142 ENSG00000283366 ENSG00000283515 ENSG00000283529 ENSG00000283563 ENTPD1 ENTREP1
ENTREP2 ENY2 EOLA1 EOLA1-DT EP400 EP400P1 EPAS1 EPB41 EPB41L3 EPB41L4A-AS3 EPC1 EPC1-AS1 EPC2 EPCIP EPCIP-AS1 EPG5 EPHA5 EPHB6 EPM2A EPN3 EPRS1 EPS15-AS1 ERAL1 ERBB3 ERBIN
ERC1 ERC2 ERCC1 ERCC5 ERCC6L2 ERCC6L2-AS1 ERCC8 EREG ERG ERI2 ERLIN1 ERLIN2 ERMAP ERMARD ERP44 ERRFI1 ERVE-5 ESAM-AS1 ESCO1 ESCO2 ESF1 ESPN ESR1 ESRP1 ESRRG
ESS2 ESX1 ESYT2 ETFA ETFBKMT ETFDH ETNPPL ETV3 ETV3L ETV5 ETV6 ETV7 EVI5 EVI5L EVX1 EVX2 EXOC2 EXOC3L1 EXOC4 EXOC5 EXOC7 EXOC8 EXOG EXOSC10 EXOSC3
EXOSC6 EXOSC8 EXOSC9 EXT1 EXTL2 EZR F11 F11R F8 FA2H FAAH FAAP100 FABP12P1 FABP7 FADD FADS2 FAF1 FAF2 FAH FAHD1 FALEC FAM107B FAM120B FAM131B FAM133B
FAM135A FAM149A FAM149B1 FAM168A FAM174B FAM184A FAM184B FAM187A FAM193A FAM216A FAM21EP FAM222B FAM227B FAM229B FAM230I FAM238A FAM241A FAM241B FAM24B FAM3C FAM41C FAM43A FAM47E FAM47E-STBD1 FAM50A
FAM87A FANCD2P2 FANCL FANK1 FASTK FASTKD1 FASTKD2 FASTKD4 FASTKD5 FAT1 FAT4 FAXC FBF1 FBLIM1 FBLN5 FBN2 FBN3 FBP1 FBP2P1 FBRS FBRSL1 FBXL12 FBXL19 FBXL2 FBXL5
FBXL7 FBXO16 FBXO21 FBXO22 FBXO32 FBXO33 FBXO34 FBXO34-AS1 FBXO36 FBXO4 FBXO40 FBXO42 FBXO45 FBXO46 FBXO5 FBXO8 FBXW11 FBXW2 FBXW4P1 FBXW7 FCGR2A FCHO2 FDXR FEM1B FEN1
FENDRR FER1L4 FER1L5 FERMT3 FEV FEZF1-AS1 FFAR4 FGB FGD4 FGD5 FGD5-AS1 FGD6 FGF10-AS1 FGF12 FGF5 FGF8 FGF9 FGFR1 FGFR1OP2 FGFR2 FGL2 FHAD1 FHL1 FHL3 FIBCD1
FIGLA FILIP1 FILIP1L FIP1L1 FIS1 FITM2 FIZ1 FJX1 FKBP15 FKBP1B FKBPL FKTN FKTN-AS1 FLI1 FLJ13224 FLJ38576 FLNC-AS1 FLOT1 FLT4 FLVCR1 FLVCR1-DT FLYWCH1 FLYWCH1P1 FMC1 FMC1-LUC7L2
FMN2 FMO5 FN1 FNBP1 FNDC3A FNDC3B FNDC4 FNDC5 FNDC7 FNTA FNTB FO704657.1 FOS FOSB FOSL1 FOXA1 FOXC1 FOXD1 FOXD3-AS1 FOXD4L4 FOXF2 FOXG1 FOXI3 FOXJ1 FOXJ3
FOXK1 FOXK2 FOXL1 FOXL2 FOXL2NB FOXN2 FOXN4 FOXO1 FOXO3 FOXP1 FOXP2 FOXP4 FOXP4-AS1 FRA10AC1 FRAS1 FREM3 FRG1 FRG1-DT FRG1BP FRG1HP FRMD1 FRMD4A FRMD4B FRMD5 FRMPD1
FRMPD2 FRY FRYL FRZB FSAF1 FSBP FSD1L FST FSTL4 FTCD FTSJ3 FUBP1 FUCA2 FUNDC1 FUNDC2 FXR2 FXYD2 FXYD6 FXYD6-AS1 FYB1 FYB2 FYN FYTTD1 FZD1 FZD2
FZD6 G3BP2 G6PC3 GAA GAB1 GABBR1 GABBR2 GABPB2 GABRA1 GABRA2 GABRA4 GABRB1 GAD1 GAD2 GADD45B GAK GAL3ST4 GALE GALK2 GALNT1 GALNT10 GALNT11 GALNT12 GALNT16 GALNT7
GALNT7-DT GALNTL6 GAN GAPDHS GAR1 GAR1-DT GARIN1B GARIN5A GARNL3 GARS1 GART GAS2 GAS2L1 GAS5 GAS6 GASK1A GATA2 GATA3 GATA3-AS1 GATA4 GATA5 GATA6 GATA6-AS1 GATAD1 GATAD2B
GATC GATM GBA1 GBP5 GBX2 GCA GCC2-AS1 GCFC2 GCGR GCLM GCM2 GCNT2 GCNT2P1 GDF15 GDF2 GDF7 GDNF GDPD1 GEMIN5 GEMIN6 GEMIN7 GEMIN8 GET1 GFER GFI1
GFI1B GFM1 GFOD1 GFOD3P GFPT1 GFPT2 GFRA1 GFRA4 GFUS GGCX GGH GGNBP2 GGT6 GGTA1 GHET1 GHRH GID8 GIHCG GIMAP8 GIN1 GINS2 GIPC2 GIPR GJB6 GJC1
GJD2 GJD2-DT GJD4 GJD4-AS1 GK5 GLB1 GLB1L2 GLB1L3 GLG1 GLIS1 GLIS3 GLO1 GLRX GLRX2 GLRX3 GLT8D2 GLTP GLUD1P3 GLUL GMDS GMEB1 GMNC GMNN GMPR GMPS
GNA11 GNA15-DT GNAI3 GNAL GNAO1 GNAO1-DT GNAQ GNAS GNAS-AS1 GNB2 GNB4 GNB5 GNG12 GNG12-AS1 GNG2 GNG5 GNGT2 GNPAT GNPDA1 GNPTG GOLGA1 GOLGA2 GOLGA7 GOLGA8A GOLGA8B
GOLPH3 GON4L GOPC GORASP2 GOSR1 GP1BB GP6 GPANK1 GPAT3 GPATCH4 GPATCH8 GPBP1L1 GPCPD1 GPI GPN3 GPNMB GPR108 GPR12 GPR146 GPR150 GPR158 GPR160 GPR161 GPR162 GPR179
GPR19 GPR37 GPR37L1 GPR63 GPRACR GPRC5A GPRC5B GPRC5C GPRC5D-AS1 GPRIN2 GPSM2 GPX8 GRAMD1A GRAMD1B GRAMD1C GRB10 GRB2 GREB1 GREM1-AS1 GRHL1 GRHL3 GRIA4 GRID2 GRIK1 GRIK3
GRIK5 GRIN2B GRIN2C GRIN3A GRK4 GRK5 GRM4 GRM5-AS1 GRM7 GRM8 GRPEL2 GSC GSC2 GSDME GSE1 GSEC GSK3A GSPT1 GSPT2 GSR GSTA4 GSTCD GSTM3 GSTM5 GTF2A1
GTF2A1-AS1 GTF2B GTF2E2 GTF2H1 GTF2H4 GTF2I GTF2IP12 GTF3A GTF3C2 GTF3C2-AS2 GTF3C3 GTF3C5 GTPBP3 GTPBP4 GUCA2B GUCD1 GUK1 GVQW3 GYG1 GZF1 H2AC12 H2AC15 H2AC16 H2AC17 H2AC21
H2AC6 H2AC8 H2BC1 H2BC11 H2BC12 H2BC15 H2BC16P H2BC17 H2BC26 H2BC6 H2BC8 H3-3A H3-3B H3C1 H3C10 H3C12 H4C3 H4C5 HACE1 HACL1 HADHA HADHB HAGH HAGLR HAND2-AS1
HAPLN1 HARBI1 HAS2-AS1 HAS3 HASPIN HAUS2 HAUS4 HAVCR2 HAX1 HBM HBP1 HBS1L HCAR3 HCFC2 HCG18 HCG27 HCG9 HCK HCP5 HDAC11 HDAC11-AS1 HDAC2 HDAC7 HDAC9 HDDC3
HDGF HDGFL3 HDHD3 HDIP1 HDLBP HEATR1 HEATR5A HEATR5A-DT HEBP2 HEG1 HELQ HEMGN HEMK2 HEPH HERC1 HERC3 HERC4 HERC6 HES1 HES4 HEY1 HEY2 HEY2-AS1 HFE HGSNAT
HIBADH HILPDA HILPDA-AS1 HINT1 HIPK3 HIRA HIRIP3 HIST1H3B HIVEP1 HIVEP2 HIVEP3 HJV HK3 HLA-C HLA-DMA HLA-DMB HLA-DPA1 HLA-F-AS1 HLA-H HLF HLX HLX-AS1 HM13-AS1 HMCN1 HMCN2
HMGB1 HMGB3P16 HMGB3P22 HMGCL HMGCR HMGN1 HMGN1P6 HMGN3-AS1 HMGN4 HMGN5 HMMR HMOX2 HMX3 HNF1A-AS1 HNF4A HNF4A-AS1 HNRNPA1 HNRNPA2B1 HNRNPA3P10 HNRNPD HNRNPDL HNRNPF HNRNPH1 HNRNPH3 HNRNPK
HNRNPLL HNRNPM HNRNPR HOGA1 HOMER1 HOPX HOTAIR HOTAIRM1 HOXA-AS3 HOXA11-AS HOXA13 HOXA3 HOXA5 HOXA7 HOXA9 HOXB-AS1 HOXB-AS3 HOXB2 HOXB3 HOXB4 HOXB5 HOXB6 HOXB8 HOXB9 HOXC11
HOXC12 HOXC13-AS HOXC4 HOXC6 HOXC9 HOXD10 HOXD12 HOXD3 HOXD8 HOXD9 HP1BP3 HPCAL1 HPCAL4 HPGD HPN HPS1 HPS5 HRH1 HRH2 HRK HSBP1 HSD11B1L HSD17B11 HSD17B4 HSD17B6
HSDL2 HSF2BP HSF4 HSPA13 HSPA4L HSPA8 HSPE1P24 HTD2 HTR1A HTR1D HTR3B HTR3C HTR3D HTR5A HTRA1 HTRA2 HTRA4 HUS1 HYCC2 HYOU1 IARS1 ICAM1 ICAM2 ICE1 ICE2
ICMT ICMT-DT ID3 IDE IDI1 IDO1 IDUA IER3IP1 IFI16 IFI27L2 IFIH1 IFNAR1 IFRD1 IFT140 IFT54 IFT56 IFT70A IFT70B IFT80 IGBP1P3 IGDCC3 IGF1 IGF1R IGF2R IGFBP3
IGFBP7 IGFBP7-AS1 IGFL2-AS1 IGHMBP2 IGLJ7 IGLL1 IGLV1-40 IGLV2-14 IGLV3-19 IGLV3-22 IGLV4-60 IGLV5-48 IGLV7-46 IGSF11 IGSF3 IGSF9 IKBKE IKZF2 IKZF3 IL10 IL10RB IL13 IL15RA IL17D IL18RAP
IL1A IL1R1 IL20 IL21R-AS1 IL22RA1 IL24 IL36R IL5 IL5RA IL6ST IL6ST-DT ILDR2 ILF2 ILF3 ILF3-DT ILK IMMT IMP3 IMP3P2 IMPA2 IMPACT IMPDH1 INAFM2 ING1 ING2
ING2-DT ING3 INKA2 INKA2-AS1 INMT INO80 INO80C INO80E INPP5K INSM2 INSRR INTS10 INTS12 INTS13 INTS14 INTS15 INTS2 INTS4 INTS5 INTS6-AS1 INTS7 INVS IPMK IPO11 IQCH-AS1
IQGAP3 IQUB IRAG1-AS1 IRAG2 IRAK3 IREB2 IRF2 IRF2-DT IRF2BP2 IRF2BPL IRF5 IRF8 IRX4 IRX5 IRX6 ISCU ISG15 ISL2 ISLR2 IST1 ITCH ITFG1 ITFG2-AS1 ITGA3 ITGA6
ITGA7 ITGA9 ITGAE ITGAV ITGB1 ITGB1-DT ITGB2 ITGB2-AS1 ITGB3 ITGB3BP ITGB4 ITGB7 ITIH5 ITLN2 ITPKA ITPKB ITPR1 ITPR3 ITPRID2 ITPRIPL1 IWS1 JADE1 JAK2 JAM2 JAM3
JAML JAZF1 JCAD JHY JMJD1C JMJD4 JOSD1 JPH1 JPH2 JPX JTB JTB-DT KANK1 KANSL1 KARS1 KARS1P2 KAT14 KAT2B KAT6A KATNA1 KATNAL2 KATNBL1 KATNBL1P1 KAZALD1 KAZN
KBTBD11 KBTBD2 KBTBD4 KBTBD6 KBTBD6-DT KCMF1 KCNA1 KCNA2 KCNAB2 KCNC1 KCNC3 KCNC4 KCND2 KCNH3 KCNH5 KCNH7 KCNIP2 KCNIP3 KCNJ10 KCNJ2 KCNJ2-AS1 KCNJ5 KCNK1 KCNK2 KCNK4
KCNK4-CATSPERZ KCNMB1 KCNMB4 KCNQ2 KCNQ4 KCNS1 KCNS3 KCNT1 KCNV1 KCTD11 KCTD12 KCTD16 KCTD19 KCTD20 KCTD21-AS1 KCTD5 KDELR2 KDF1 KDM1A KDM1B KDM2B KDM3A KDM4F KDM5B KDM5C
KDM7A KDM7A-DT KDM8 KDSR KEAP1 KHDC1 KHDRBS1 KIAA0040 KIAA0232 KIAA0319 KIAA0319L KIAA0586 KIAA0930 KIAA1143 KIAA1191 KIAA1328 KIAA1549 KIAA1586 KIAA1671-AS1 KIAA1958 KIAA2013 KIF13A KIF16B KIF1B KIF20A
KIF21A KIF22 KIF25 KIF2A KIF2C KIF5B KIF9 KIFAP3 KIFBP KIR2DL4 KIRREL3-AS3 KLF14 KLF2 KLF2-DT KLF3 KLF4 KLF5 KLF7 KLHDC1 KLHDC10 KLHDC8A KLHL12 KLHL14 KLHL18 KLHL2
KLHL20 KLHL22 KLHL24 KLHL27 KLHL3 KLHL35 KLHL42 KLK11 KLKP1 KLRG2 KMT2A KMT2B KMT2D KMT5A KMT5B KNDC1 KNL1 KNSTRN KNTC1 KPNA6 KRABD3 KRAS KREMEN1 KRT18P48 KRT18P61
KRT222 KRT223P KRT36 KRT6A KRT7 KRT79 KRT8 KRT8P47 KRTAP10-7 KRTAP5-4 KRTAP5-9 KRTAP5-AS1 KY KYAT1 L3MBTL3 LACTB2-AS1 LAD1 LAIR1 LAIR2 LAMA3 LAMB1 LAMC1 LAMC3 LAMP5-AS1 LAMTOR5
LAMTOR5-AS1 LANCL2 LAPTM4A LAPTM4B LARP1B LARP7 LARS1 LARS2 LAS1L LATS1 LATS2 LAX1 LBX1-AS1 LCA5L LCIIAR LCK LCORL LCP1 LDAH LDC1P LDLRAD4 LEF1 LEF1-AS1 LEKR1 LEMD1
LEMD2 LENG8 LENG8-AS1 LEO1 LERFS LGALS1 LGALS3 LGALS8 LGI3 LGR5 LGR6 LHFPL4 LHFPL6 LHX1 LHX1-DT LHX2 LHX6 LHX8 LHX9 LIAS LIAT1 LIFR LIFR-AS1 LIG4 LILRB1
LILRB4 LIMD1 LIMK2P1 LIMS1 LIMS2 LIN28B LIN37 LIN7B LIN7C LIN9 LINC-PINT LINC00160 LINC00237 LINC00240 LINC00254 LINC00261 LINC00310 LINC00323 LINC00327 LINC00334 LINC00339 LINC00472 LINC00473 LINC00479 LINC00506
LINC00543 LINC00602 LINC00629 LINC00662 LINC00665 LINC00667 LINC00847 LINC00857 LINC00862 LINC00869 LINC00881 LINC00886 LINC00921 LINC00958 LINC00964 LINC00970 LINC00974 LINC01012 LINC01044 LINC01097 LINC01108 LINC01116 LINC01117 LINC01144 LINC01145
LINC01210 LINC01215 LINC01252 LINC01260 LINC01275 LINC01276 LINC01285 LINC01290 LINC01347 LINC01363 LINC01391 LINC01409 LINC01410 LINC01429 LINC01465 LINC01498 LINC01525 LINC01547 LINC01558 LINC01586 LINC01600 LINC01607 LINC01635 LINC01679 LINC01686
LINC01742 LINC01757 LINC01775 LINC01778 LINC01779 LINC01806 LINC01844 LINC01864 LINC01904 LINC01922 LINC01962 LINC02175 LINC02201 LINC02202 LINC02210 LINC02288 LINC02299 LINC02321 LINC02381 LINC02418 LINC02436 LINC02453 LINC02482 LINC02521 LINC02532
LINC02577 LINC02611 LINC02615 LINC02674 LINC02709 LINC02716 LINC02739 LINC02744 LINC02761 LINC02762 LINC02798 LINC02872 LINC02901 LINC02925 LINC02955 LINC02980 LINC02987 LINC03013 LINC03022 LINC03057 LINC03095 LINC03234 LINGO1 LINS1 LIPT2
LIPT2-AS1 LITAF LLPH-DT LMAN1 LMAN2 LMBRD2 LMF1-AS1 LMLN LMNB1 LMNB1-DT LMO1 LMO2 LMO3 LMO4 LMX1B LMX1B-DT LNC-LBCS LNCATV LNPEP LOC100128833 LOC100129434 LOC100130602 LOC100130612 LOC100288637 LOC100289230
LOC100289479 LOC100310782 LOC100419859 LOC100419928 LOC100422398 LOC100505942 LOC100506235 LOC100507250 LOC100652967 LOC101060067 LOC101926948 LOC101926964 LOC101927093 LOC101927259 LOC101927410 LOC101927609 LOC101927687 LOC101927727 LOC101927914 LOC101928230 LOC101928924 LOC101929130 LOC101929270 LOC101929657 LOC102723831
LOC105369147 LOC105369167 LOC105370921 LOC105370969 LOC105371335 LOC105371430 LOC105371899 LOC105372295 LOC105372321 LOC105372480 LOC105372558 LOC105372969 LOC105373418 LOC105373888 LOC105375303 LOC105375344 LOC105375448 LOC105375589 LOC105375743 LOC105375992 LOC105376429 LOC105376944 LOC105377155 LOC105378482 LOC105379030
LOC105379327 LOC107984918 LOC107984948 LOC107985532 LOC107985789 LOC112268270 LOC124900201 LOC124900217 LOC124900236 LOC124900247 LOC124900444 LOC124900446 LOC124900472 LOC124900492 LOC124900503 LOC124900542 LOC124901221 LOC124901355 LOC124901405 LOC124901409 LOC124901506 LOC124901582 LOC124901619 LOC124902453 LOC124902629
LOC124902769 LOC124903413 LOC124904114 LOC124904640 LOC124904890 LOC124906002 LOC124906209 LOC124906712 LOC127814295 LOC283038 LOC284798 LOC388282 LOC391798 LOC646012 LOC646548 LOC93429 LONP1 LONP2 LONRF1 LOXL1 LOXL2 LPGAT1 LPGAT1-AS1 LPIN2 LPL
LRATD1 LRBA LRCOL1 LRFN5 LRIT3 LRMDA LRP10 LRP1B LRP2 LRP4-AS1 LRPPRC LRRC15 LRRC2 LRRC27 LRRC37A17P LRRC37A3 LRRC37A5P LRRC37A6P LRRC4 LRRC40 LRRC41 LRRC52-AS1 LRRC57 LRRC58 LRRC7
LRRC71 LRRC74B LRRC8A LRRC8C LRRC8C-DT LRRC8D LRRFIP2 LRRK1 LRRK2 LRRTM1 LRTM2 LSAMP LSG1 LSM10 LSM14A LSM2 LSM3 LSM4 LSM8 LSP1 LTBP3 LTO1 LUC7L2 LUC7L3 LUZP1
LUZP2 LY96 LYN LYPD5 LYPLA1 LYRM9 LYSMD1 LYSMD2 LYSMD3 LYSMD4 LYZL4 LZIC LZTR1 LZTS3 MAB21L1 MACF1 MACIR MACROD1 MACROH2A1 MAD1L1 MAD2L1 MAD2L1BP MAD2L2 MADCAM1 MAFG
MAGEA11 MAGI2 MAGI2-AS3 MAGOHB MAJIN MALAT1 MALT1-AS1 MAMDC2 MAML2 MAML3 MAMLD1 MAN1A1 MAN1A2 MAN1B1 MAN1B1-DT MAN1C1 MAN2A1 MAN2A2 MAN2C1 MAOA MAP1B MAP2K7 MAP3K21 MAP3K4 MAP3K5
MAP3K7CL MAP3K8 MAP4K1 MAP4K3 MAP4K3-DT MAP4K4 MAP4K5 MAP6 MAPDA MAPK1 MAPK11 MAPK14 MAPK4 MAPKAPK3 MAPKAPK5 MAPKAPK5-AS1 MAPRE2 MARCHF10 MARCHF10-DT MARCHF2 MARCHF3 MARCHF5 MARCHF6 MARCHF7 MARCHF8
MARCHF9 MARCKS MARF1 MARK4 MAST2 MAST4 MATN2 MATR3 MAU2 MAZ MBD3 MBD6 MBIP MBL1P MBLAC2 MBNL1 MBTPS2 MCC MCCC1 MCCC2 MCEE MCF2L MCFD2 MCHR2-AS1 MCIDAS
MCM3 MCM4 MCM8-AS1 MCMBP MCOLN1 MCOLN2 MCOLN3 MCTS1 MCUB MCUR1 MDFI MDGA1 MDH1 MDH1B MDH2 MDK MDM2 MDM4 ME1 MEAF6 MEAK7 MECOM MECR MED1 MED11
MED14 MED15 MED15P5 MED18 MED20 MED22 MED23 MED27 MED7 MEF2A MEF2C MEGF11 MEIOC MEIS1 MEIS2 MEIS3 MEN1 MEOX1 MEPCE MESP1 MET METAP1D METAP2 Metazoa_SRP METTL13
METTL15 METTL21C METTL24 METTL4 METTL8 METTL9 MFN1 MFN2 MFNG MFSD12 MFSD8 MGAT4A MGAT4B MGAT4EP MGAT5B MGLL MGME1 MGRN1 MGST3 MIA3 MIB1 MIB2 MICA-AS1 MICAL2 MICAL3
MICB MICOS13 MICU2 MICU3 MID1 MIDEAS MIER1 MILR1 MINK1 MIOS MIR1-1HG MIR105-1 MIR10B MIR1185-1 MIR1203 MIR1205 MIR124-2 MIR125B1 MIR1275 MIR1282 MIR129-2 MIR130AHG MIR137HG MIR1538 MIR17HG
MIR1915 MIR1915HG MIR193B MIR2113HG MIR219A2HG MIR3131 MIR3142 MIR3143 MIR3158-2 MIR3197 MIR3659 MIR3665 MIR3678 MIR378A MIR378D2HG MIR3912 MIR3929 MIR3945HG MIR4422HG MIR4453HG MIR4477A MIR4477B MIR449C MIR4508 MIR4526
MIR4674 MIR4716 MIR4727 MIR4729 MIR4734 MIR4790 MIR4999 MIR5008 MIR503 MIR5087 MIR5091 MIR5094 MIR548AW MIR548H1 MIR548H2 MIR5584 MIR5689HG MIR6068 MIR6086 MIR6090 MIR615 MIR641 MIR670 MIR6731 MIR6863
MIR6876 MIR7155 MIR762HG MIR7845 MIR9-1 MIR9-1HG MIR9-3HG MIR933 MIR95 MIRLET7I MIRLET7IHG MIS18A MIS18BP1 MISP3 MITD1 MKKS MKLN1 MKLN1-AS MKRN2 MKRN3 MKS1 MKX MLLT10 MLPH MMACHC
MMADHC MME MMEL1 MMP23B MMP28 MMS22L MN1 MNAT1 MNT MNX1 MOCS2 MOCS2-DT MOG MORC3 MORF4L1 MOS MOXD1 MPC1 MPC2 MPHOSPH10 MPHOSPH6 MPLKIP MPP2 MPPE1 MPPED2
MPV17 MPZL2 MRC1 MRFAP1 MRFAP1L1 MRFAP1L2 MROH7 MRPL1 MRPL14 MRPL15 MRPL17 MRPL19 MRPL20-AS1 MRPL21 MRPL22 MRPL24 MRPL3 MRPL30 MRPL33 MRPL34 MRPL35 MRPL36 MRPL39 MRPL4 MRPL40
MRPL44 MRPL46 MRPL48 MRPL54 MRPL55 MRPL57 MRPL9 MRPS11 MRPS12 MRPS14 MRPS16 MRPS17 MRPS18C MRPS22 MRPS25 MRPS27 MRPS30 MRPS30-DT MRPS31P5 MRPS33 MRPS34 MRPS35 MRS2 MS4A4E MSH4
MSH6 MSI1 MSL3P1 MSRB1 MSTO1 MSX1 MT-ATP6 MT-ATP8 MT-CO1 MT-CO3 MT-ND1 MT-ND2 MT-ND3 MT-ND4 MT-ND4L MT-ND6 MT-RNR1 MT-TA MT-TC MT-TE MT-TF MT-TG MT-TI MT-TK MT-TL1
MT-TM MT-TN MT-TP MT-TQ MT-TR MT-TS1 MT-TT MT-TW MT-TY MT1E MT1G MT1H MT1HL1 MT1IP MT1JP MT1M MT2A MTA3 MTCH2 MTCL1 MTCO1P52 MTCO2P4 MTCO3P12 MTCO3P44 MTCO3P46
MTCYBP24 MTCYBP35 MTERF4 MTF2 MTHFD2L MTHFR MTHFS MTIF2 MTLN MTMR2 MTMR9 MTND1P15 MTND3P13 MTND3P5 MTND4LP22 MTND4P9 MTND5P34 MTND6P4 MTPAP MTPN MTTP MTUS1-DT MTUS2 MTX2 MUC20
MUC4 MUTYH MX1 MX2 MXD3 MXI1 MYADM MYB MYBL1 MYCBP MYCBP2 MYCL MYH11 MYL12-AS1 MYL12B MYL3 MYL4 MYL6B MYLIP MYO18B MYO5A MYO5BP2 MYO6 MYO7A MYO9A
MYOD1 MYOF MYOG MYOM2 MYOM3 MYPN MYRIP MYT1 MZT2A NAA25 NAA38 NAALAD2 NAB1 NAB2 NABP1 NACA NACA4P NACAP5 NACC2 NAE1 NAGK NALCN NALF1 NALT1 NAMPT
NAMPT-AS1 NAPEPLD NAPG NAT10 NAT14 NAT16 NAV2 NBAS NBEA NBEAL2 NBN NBPF1 NBPF9 NCAM1 NCAM1-AS2 NCAM2 NCAN NCAPD3 NCBP1 NCBP2 NCBP2AS2 NCBP2L NCDN NCKAP1 NCKAP1L
